Organism: Homo sapiens
Source: miEAA, NPInter mature

microRNAs (17):
hsa-miR-599, hsa-miR-532-3p, hsa-miR-3176, hsa-miR-1197, hsa-miR-1206, hsa-miR-219a-1-3p, hsa-miR-2114-3p, hsa-miR-149-3p, hsa-miR-1261, hsa-miR-3199, hsa-miR-873-5p, hsa-miR-499a-3p, hsa-miR-3116, hsa-miR-323a-3p, hsa-miR-3185, hsa-miR-4297, hsa-miR-1306-3p

microRNA set: CNTN2
